Organism: Homo sapiens
Source: Human Phenotype Ontology gene annotations

Genes with this phenotype in their diseases (28):
- ERCC6 (ERCC excision repair 6, chromatin remodeling factor): Cockayne syndrome type 3 (ORPHA:90324, occasional)
- PRNP (prion protein (Kanno blood group)): fatal familial insomnia (OMIM:600072)
- VANGL1 (VANGL planar cell polarity protein 1): familial caudal dysgenesis (OMIM:600145)
- EXT2 (exostosin glycosyltransferase 2): Multiple osteochondromas (ORPHA:321, very rare)
- KCNJ18 (potassium inwardly rectifying channel subfamily J member 18): Thyrotoxic periodic paralysis (ORPHA:79102, frequent)
- LAMB3 (laminin subunit beta 3): Severe generalized junctional epidermolysis bullosa (ORPHA:79404, occasional)
- PTCRA (pre T cell antigen receptor alpha): immunodeficiency 126, susceptibility to (OMIM:620931, 1/1)
- RASA1 (RAS p21 protein activator 1): Parkes Weber syndrome (ORPHA:90307, occasional)
- STAT6 (signal transducer and activator of transcription 6): Solitary fibrous tumor (ORPHA:2126, very rare)
- TGFB1 (transforming growth factor beta 1): Camurati-Engelmann disease (ORPHA:1328, occasional)
- BNC2 (basonuclin zinc finger protein 2): Posterior urethral valve (ORPHA:93110, very rare)
- ABCD1 (ATP binding cassette subfamily D member 1): Adrenomyeloneuropathy (ORPHA:139399, occasional)
- CAMK2B (calcium/calmodulin dependent protein kinase II beta): intellectual developmental disorder, autosomal dominant 54 (OMIM:617799, 1/10)
- GABRA3 (gamma-aminobutyric acid type A receptor subunit alpha3): Thyrotoxic periodic paralysis (ORPHA:79102, frequent)
- ERCC8 (ERCC excision repair 8, CSA ubiquitin ligase complex subunit): Cockayne syndrome type 3 (ORPHA:90324, occasional)
- ASXL1 (ASXL transcriptional regulator 1): Bohring-Opitz syndrome (ORPHA:97297, occasional)
- LMNB1 (lamin B1): Adult-onset autosomal dominant leukodystrophy (ORPHA:99027, occasional)
- LAMC2 (laminin subunit gamma 2): Severe generalized junctional epidermolysis bullosa (ORPHA:79404, occasional)
- CACNA1S (calcium voltage-gated channel subunit alpha1 S): Thyrotoxic periodic paralysis (ORPHA:79102, frequent)
- ALMS1 (ALMS1 centrosome and basal body associated protein): Alström syndrome (ORPHA:64, occasional)
- ACTG2 (actin gamma 2, smooth muscle): visceral myopathy 1 (OMIM:155310, 1/6)
- HMBS (hydroxymethylbilane synthase): acute intermittent porphyria (autosomal dominant) (OMIM:176000); Acute intermittent porphyria (ORPHA:79276, very rare)
- LAMA3 (laminin subunit alpha 3): Severe generalized junctional epidermolysis bullosa (ORPHA:79404, occasional)
- NAB2 (NGFI-A binding protein 2): Solitary fibrous tumor (ORPHA:2126, very rare)
- ALDH18A1 (aldehyde dehydrogenase 18 family member A1): autosomal recessive complex spastic paraplegia type 9B (OMIM:616586, 1/6); Autosomal recessive spastic paraplegia type 9B (ORPHA:447760, occasional)
- EXT1 (exostosin glycosyltransferase 1): Multiple osteochondromas (ORPHA:321, very rare)
- SP110 (SP110 nuclear body protein): Hepatic veno-occlusive disease-immunodeficiency syndrome (ORPHA:79124, occasional)
- APRT (adenine phosphoribosyltransferase): Adenine phosphoribosyltransferase deficiency (ORPHA:976, occasional)

Phenotype: Urinary retention
Inability to completely empty the urinary bladder during the process of urination.
Identifier: HP:0000016
Synonyms: Increased post-void residual urine volume
Parent terms: is a Functional abnormality of the bladder
